Gene set: Guanosine
Species: Homo sapiens
Database: Harmonizome dataset HMDB Metabolites of Enzymes
Description: A purine nucleoside in which guanine is attached to ribofuranose via a beta-N(9)-glycosidic bond. (Chemical Entities of Biological Interest Ontology, CHEBI_16750)
Link: http://www.hmdb.ca/metabolites/HMDB00133
Set type: metabolite
Association: protein-metabolite associations by manual literature curation
Measurement: association by literature curation

Genes (8):
- NT5C1A (5'-nucleotidase, cytosolic IA)
- NT5C1B (5'-nucleotidase, cytosolic IB)
- NT5C2 (5'-nucleotidase, cytosolic II)
- NT5E (5'-nucleotidase ecto)
- NT5M (5',3'-nucleotidase, mitochondrial)
- NT5C (5', 3'-nucleotidase, cytosolic)
- NT5C3A (5'-nucleotidase, cytosolic IIIA)
- PNP (purine nucleoside phosphorylase)
